microRNA: hsa-miR-19a-3p (part 2 of 3)
Species: Homo sapiens
Database: DIANA-TarBase v9

Targets supported by HITS-CLIP, continued:
LPIN1 LRCH2 LRCH4 LRFN4 LRFN5 LRP11 LRP1B LRP2 LRP2BP LRP4 LRP8 LRPPRC LRRC14 LRRC17 LRRC2 LRRC20 LRRC36 LRRC3B LRRC4 LRRC40 LRRC45 LRRC49 LRRC4B LRRC4C LRRC55
LRRC8A LRRFIP2 LRRK1 LRRN1 LRRN2 LRRN3 LRRTM2 LRRTM3 LSM12 LSM14A LSM14B LSM3 LSM4 LTA4H LTBP2 LTBP4 LUC7L LUC7L3 LURAP1L LYPD1 LYPD3 LYPD6 LYRM1 LYRM4 LYRM7
LYSET LYSMD2 LYSMD3 LYST LZTFL1 LZTR1 MACC1 MAD1L1 MAD2L1BP MADD MAFB MAFG MAFK MAG MAGED1 MAGED2 MAGEH1 MAGI1 MAGI2 MAGI3 MAGIX MAGOHB MALRD1 MAMDC2 MAML2
MAN1A1 MAN1A2 MAN1B1 MAN1C1 MAN2A1 MAN2A2 MAN2B2 MAN2C1 MANBA MAOA MAP1A MAP2 MAP2K1 MAP2K4 MAP2K6 MAP3K10 MAP3K12 MAP3K13 MAP3K7 MAP3K8 MAP4K2 MAP4K4 MAP7 MAP7D2 MAPDA
MAPK10 MAPK1IP1L MAPK8IP3 MAPK9 MAPKAPK3 MAPKAPK5 MAPRE1 MAPRE2 MAPT MARCHF1 MARCHF11 MARCHF3 MARK1 MARK3 MARS1 MARVELD3 MAST1 MAST3 MAST4 MATCAP1 MATK MATN2 MATR3 MB MBIP
MBLAC2 MBOAT2 MBTD1 MBTPS1 MCHR2 MCM10 MCM3 MCM5 MCOLN1 MCTP1 MCTP2 MCTS1 MCTS2 MCU MDGA1 MDGA2 ME1 ME3 MEA1 MECOM MECR MED10 MED12 MED18 MED23
MED24 MED26 MED7 MED9 MEDAG MEF2C MEGF10 MEIS1 MEIS2 MEIS3 MELK MEMO1 MEN1 MERTK MEST MET METAP1D METTL14 METTL17 METTL18 METTL26 MEX3A MFAP3L MFGE8 MFN1
MFN2 MFSD1 MFSD2A MFSD6 MFSD8 MGAT1 MGAT3 MGAT4C MGRN1 MGST2 MIA3 MICAL1 MICAL3 MICALL1 MICOS10-NBL1 MICU1 MICU3 MID2 MIMS1 MIMS2 MINAR1 MINDY3 MIPEP MITF MIX23
MKKS MKLN1 MKNK1 MKRN2 MKX MLC1 MLH1 MLH3 MLIP MLLT3 MLXIPL MLYCD MMAA MMAB MMADHC MME MMP14 MMP15 MMP16 MMP2 MMP24 MMP3 MMRN1 MN1 MNAT1
MNMIP1 MNS1 MNT MOAP1 MOB3B MOBP MOCS2 MOGAT1 MOGS MON2 MPC1 MPDZ MPEG1 MPHOSPH10 MPHOSPH6 MPI MPL MPLKIP MPP2 MPP3 MPPED1 MPV17 MPV17L MPZL3 MR1
MRC1 MRC2 MRE11 MRFAP1 MRGPRF MRO MRPL1 MRPL16 MRPL21 MRPL27 MRPL3 MRPL4 MRPL40 MRPL42 MRPL43 MRPL45 MRPL46 MRPL50 MRPL55 MRPS27 MRPS33 MRPS5 MRPS9 MRTFA MS4A7
MSANTD2 MSANTD3 MSANTD3-TMEFF1 MSH6 MSL1 MSRB1 MSX2 MTA1 MTCH2 MTCL3 MTERF2 MTFMT MTFR1 MTFR2 MTG2 MTHFD1 MTHFD1L MTHFD2L MTHFSD MTMR10 MTMR14 MTMR2 MTNAP1 MTO1 MTOR
MTR MTSS1 MTSS2 MTUS1 MUC15 MUC6 MVB12B MXI1 MXRA5 MXRA8 MYBPC1 MYBPC3 MYCBP MYEF2 MYH7 MYL12A MYL7 MYLK MYO1C MYO1D MYO1E MYO3A MYO5B MYO5C MYO6
MYO9A MYOCD MYOM2 MYPN MYT1L N4BP2 N4BP2L1 NAA16 NAA35 NACA NACA2 NACAD NADK2 NADSYN1 NAGPA NAIP NALCN NALF1 NALF2 NAMPT NANP NANS NAP1L4 NAP1L5 NAPB
NAPG NARF NARS1 NARS2 NAV2 NAV3 NBAS NBEA NBEAL1 NBL1 NBN NBPF8 NCALD NCAM2 NCAN NCAPD3 NCAPH NCBP1 NCBP3 NCDN NCEH1 NCK2 NCKAP5 NCOA4 NCOA7
NCOR1 NCOR2 NCS1 NDC1 NDFIP1 NDFIP2 NDNF NDRG3 NDST2 NDUFA5 NDUFA9 NDUFAB1 NDUFAF4 NDUFAF7 NDUFB1 NDUFB6 NDUFB8 NDUFS4 NDUFS6 NEB NECAB1 NECAB3 NECTIN3 NECTIN4 NEDD4
NEDD4L NEFL NEFM NEGR1 NEIL2 NEK10 NEK6 NEK8 NELL2 NEMF NEMP2 NENF NETO1 NEURL1B NEUROD6 NEXN NFASC NFATC2 NFE2L3 NFKB2 NFKBIZ NFRKB NFS1 NFX1 NFXL1
NFYA NGLY1 NHEJ1 NHLH2 NHS NHSL2 NIBAN2 NICN1 NID1 NID2 NIF3L1 NIPAL2 NIPAL3 NIPSNAP3A NIPSNAP3B NKAIN2 NKAPL NKX6-3 NLGN2 NLGN4X NLGN4Y NLK NLN NLRP1 NLRX1
NME1-NME2 NME2 NME3 NME7 NME9 NMI NMT1 NNAT NOB1 NOC2L NOC4L NOCT NOL10 NOL11 NOL4 NOL4L NOLC1 NOMO1 NOMO2 NOMO3 NOP16 NOP9 NOS1AP NOSIP NOSTRIN
NOTCH1 NOTCH2NLB NOVA1 NOVA2 NPAS2 NPC1 NPHP3-ACAD11 NPHP4 NPNT NPPB NPR1 NPTX2 NPTXR NPY NPY5R NR2C1 NR2C2AP NR2F2 NR4A1 NR4A3 NRAP NRBP2 NRCAM NRG3 NRIP2
NRK NRN1 NRXN1 NRXN2 NRXN3 NSDHL NSF NSG1 NSL1 NSMCE4A NSMF NSUN2 NSUN4 NSUN5 NT5C1A NT5C2 NT5DC1 NT5DC3 NTAQ1 NTN4 NTNG1 NTRK2 NTRK3 NUBPL NUDCD2
NUDT11 NUDT16 NUDT3 NUDT4B NUDT6 NUDT9 NUMBL NUP107 NUP214 NUP37 NUP43 NUP85 NUP88 NUTF2 NWD2 NXPE3 NYAP1 NYAP2 NYNRIN OAT OAZ2 OCIAD2 OCLN ODF2L ODR4
OGDH OGDHL OGFOD1 OGFOD3 OGT OLA1 OLFM1 OLFM2 OLFM3 OLFML2A OPA1 OPA3 OPCML OPLAH OPRK1 OPTN OR10D3 OR5B2 OR6C4 ORC3 ORC4 ORC5 ORM1 ORMDL1 OSBPL10
OSBPL11 OSBPL1A OSBPL3 OSBPL5 OSBPL6 OSER1 OSGIN2 OSMR OSTC OSTF1 OSTM1 OTUD5 OTUD7A OTULIN OVCA2 OVOL1 OXA1L OXCT1 OXNAD1 OXSR1 P2RX7 P2RY1 P2RY12 P2RY13 P2RY6
P3H2 P3H4 P4HA1 P4HTM PAAF1 PABIR1 PABIR2 PABPC1L2A PABPC4 PACS1 PACSIN2 PACSIN3 PADI2 PAG1 PAH PAIP1 PAIP2 PAK1 PAK1IP1 PAK3 PAK5 PAK6 PALB2 PALMD PALS2
PAM PAM16 PAN2 PANK4 PANX1 PAPOLG PAPPA PAPSS1 PAPSS2 PAQR3 PAQR5 PAQR8 PARD3 PARD3B PARD6G PARG PARK7 PARL PARM1 PARP12 PARP4 PARP8 PARP9 PATJ PAX6
PAXBP1 PBDC1 PBRM1 PC PCBP2 PCCA PCCB PCDH11X PCDH20 PCDH9 PCDHA1 PCDHA10 PCDHA11 PCDHA12 PCDHA13 PCDHA2 PCDHA3 PCDHA4 PCDHA6 PCDHA7 PCDHA8 PCDHAC1 PCDHAC2 PCDHB11 PCDHB12
PCDHB13 PCDHB16 PCDHB4 PCDHGA1 PCDHGA10 PCDHGA11 PCDHGA12 PCDHGA2 PCDHGA3 PCDHGA4 PCDHGA5 PCDHGA6 PCDHGA7 PCDHGA8 PCDHGA9 PCDHGB1 PCDHGB2 PCDHGB3 PCDHGB4 PCDHGB5 PCDHGB7 PCDHGC3 PCDHGC4 PCDHGC5 PCID2
PCK1 PCLO PCMTD1 PCNT PCNX3 PCOLCE PCOLCE2 PCP4 PCSK1 PCSK2 PCSK7 PCYOX1L PDAP1 PDCD11 PDCD4 PDCD6 PDE1A PDE1B PDE1C PDE2A PDE4DIP PDE7B PDE8B PDF PDGFB
PDGFC PDGFD PDGFRB PDHX PDIA5 PDK1 PDK3 PDLIM1 PDLIM5 PDLIM7 PDSS1 PDXDC1 PDZD2 PDZRN3 PEAK1 PECAM1 PECR PEG3 PELI2 PELP1 PEMT PEPD PER3 PET117 PEX1
PEX10 PEX16 PEX3 PEX39 PEX6 PFKFB2 PFKFB4 PFKP PGAP1 PGAP4 PGBD5 PGM1 PGM2 PGM3 PGM5 PGR PGRMC1 PHACTR1 PHACTR2 PHC1 PHETA2 PHF2 PHF20 PHF20L1 PHF21A
PHF23 PHGDH PHKA1 PHKB PHKG1 PHLDB2 PHLPP1 PHRF1 PHYHIP PHYHIPL PI4KB PIANP PIEZO1 PIEZO2 PIGB PIGBOS1 PIGK PIGL PIGU PIGV PIGX PIGY PIK3C2B PIK3C3 PIK3CA
PIK3IP1 PIK3R1 PIK3R2 PIK3R4 PIM2 PIM3 PINK1 PINX1 PIP4K2B PIP4K2C PIP5K1A PIP5K1B PIP5K1C PIR PITPNA PITPNB PITPNC1 PJA1 PJVK PKHD1 PKIA PKIB PKMYT1 PKP2 PKP4
PLA2G4B PLA2G6 PLA2R1 PLAC8 PLAGL1 PLAT PLAUR PLCB1 PLCD3 PLCE1 PLCG1 PLCG2 PLCH1 PLCXD3 PLD1 PLD5 PLEKHA5 PLEKHA7 PLEKHB1 PLEKHG2 PLEKHG3 PLEKHH3 PLEKHM3 PLIN3 PLIN5
PLK2 PLLP PLN PLOD2 PLP1 PLPP2 PLPP4 PLPPR1 PLPPR3 PLPPR4 PLPPR5 PLRG1 PLS1 PLS3 PLSCR1 PLSCR3 PLSCR4 PLVAP PLXDC1 PLXDC2 PLXNA2 PLXNB1 PLXNB2 PLXND1 PM20D2
PMAIP1 PMP2 PMPCB PNLIP PNMA1 PNMA8C PNO1 PNPLA2 PNPT1 POC1B PODN PODXL POFUT3 POLA1 POLB POLDIP3 POLE2 POLG POLG2 POLH POLK POLR1E POLR2C POLR2D POLR2I
POLR3A POLR3B POLR3F POLR3H POM121C POMGNT1 POPDC3 POR POT1 POU6F2 PPA1 PPAN-P2RY11 PPARGC1B PPEF1 PPFIA1 PPFIA2 PPFIA3 PPFIBP2 PPHLN1 PPID PPIG PPIL4 PPIP5K1 PPIP5K2 PPM1F
PPM1H PPM1L PPP1R11 PPP1R12B PPP1R13B PPP1R14A PPP1R16B PPP1R18 PPP1R21 PPP1R3D PPP1R7 PPP1R8 PPP2CB PPP2R1B PPP2R2B PPP2R2C PPP2R3C PPP4R4 PPP6C PPWD1 PRDM15 PRDM16 PRDM4 PRDM5 PRDM8
PRDX3 PREB PREP PREPL PREX2 PRIM1 PRIM2 PRIMPOL PRKAA2 PRKAB2 PRKACA PRKAG2 PRKAR1B PRKAR2A PRKAR2B PRKCA PRKCB PRKCD PRKD3 PRKG1 PRKG2 PRLR PRMT3 PRMT6 PRMT8
PRMT9 PROK2 PROM2 PRORP PROS1 PROX1 PRPF38B PRPF40A PRPS2 PRPSAP2 PRR11 PRR36 PRR5L PRR7 PRRC2B PRRG1 PRRG3 PRRT1 PRRX1 PRSS12 PRSS23 PRTN3 PRUNE1 PRXL2A PRXL2C
PSAT1 PSD PSD3 PSKH1 PSMA1 PSMA3 PSMA5 PSMA6 PSMB4 PSMB9 PSMC5 PSMC6 PSMD10 PSMD13 PSMD4 PSMD5 PSMD7 PSME3IP1 PSPC1 PTBP2 PTCD2 PTCD3 PTCHD4 PTGER3 PTGER4
PTGES3L PTGES3L-AARSD1 PTGR2 PTGS1 PTK7 PTP4A1 PTP4A3 PTPN1 PTPN13 PTPN20 PTPN21 PTPN23 PTPN3 PTPN5 PTPRA PTPRC PTPRE PTPRM PTPRN PTPRO PTPRR PTPRT PTPRZ1 PTS PTX3
PUDP PWP2 PWWP3B PXMP4 PYCR2 PYCR3 PYGO1 PYURF QPRT QRICH2 QSOX1 QSOX2 R3HCC1L R3HDM1 RAB11FIP3 RAB26 RAB28 RAB30 RAB32 RAB33B RAB36 RAB39A RAB39B RAB3C RAB3GAP2
RAB43 RAB6A RAB6B RAB6C RAB6D RAB7B RABEP1 RABGAP1L RABGGTA RABL2B RACK1 RAD17 RAD21 RAD51D RAD52 RAD54B RAD9B RADX RAE1 RAI1 RAI14 RALA RALBP1 RALGAPA1 RALGAPA2
RALGDS RALY RALYL RAMACL RANBP10 RANBP3 RANBP3L RANGAP1 RAP1GAP RAP1GDS1 RAP2A RAPGEF4 RAPGEF5 RAPGEFL1 RARB RASAL1 RASD1 RASEF RASGEF1A RASGEF1B RASGRF1 RASGRF2 RASGRP1 RASGRP3 RASL10B
RASL12 RASSF1 RASSF2 RAVER1 RBBP4 RBFOX1 RBM14-RBM4 RBM15B RBM20 RBM24 RBM28 RBM41 RBM48 RBM4B RBM8A RBMS3 RBMX2 RBMXL1 RBP1 RBPMS2 RCAN1 RCAN2 RCBTB2 RCC1 RCHY1
RCN1 RCN2 RCOR3 RCSD1 RECQL4 REEP1 REEP4 REEP5 REG1B RELB RELL1 REPIN1 REPS2 RER1 RET RETREG1 REXO2 RFC2 RFC4 RFTN2 RFX3 RFX4 RFX5 RFXAP RGCC
RGMA RGN RGPD1 RGPD3 RGPD4 RGPD5 RGPD6 RGPD8 RGS10 RGS14 RGS17 RGS2 RGS20 RGS22 RGS3 RGS4 RGS5 RGS7 RGS7BP RHBDL3 RHOA RHOBTB1 RHOQ RHOT2 RHPN1
RHPN2 RIC8A RIGI RIMBP2 RIMKLA RIMS1 RIMS2 RIMS3 RIMS4 RIOK1 RIOK3 RIOX1 RIPK1 RIPK2 RIPPLY2 RIT1 RLIG1 RMC1 RMDN1 RMDN2 RMDN3 RMND5B RMP64 RNASEH2B RNASEL
RNASET2 RND1 RNF103 RNF103-CHMP3 RNF112 RNF128 RNF130 RNF135 RNF14 RNF141 RNF144A RNF144B RNF146 RNF148 RNF152 RNF157 RNF166 RNF169 RNF175 RNF180 RNF182 RNF185 RNF2 RNF20 RNF208
RNF213 RNF214 RNF216 RNF228 RNF31 RNF39 RNF7 RNFT2 RNPEP ROBO1 ROBO2 ROBO4 ROCK1 RP2 RPA1 RPA3 RPAIN RPAP3 RPE RPGRIP1L RPL13A RPL18A RPL34 RPL37 RPL37A
RPN1 RPS10-NUDT3 RPS18 RPS19BP1 RPS2 RPS21 RPS27A RPS6KA1 RPS6KA3 RPS6KA6 RPS6KB1 RPS6KC1 RPS7 RPS9 RPTOR RPUSD3 RPUSD4 RRAGB RRP1B RRP8 RSC1A1 RSF1 RSL1D1 RSL24D1 RSPH3
RSPO2 RSPO3 RSU1 RTF1 RTF2 RTKN RTL8B RTN1 RTN3 RTN4IP1 RTTN RUBCNL RUFY1 RUFY3 RUNDC1 RUNDC3B RUNX1T1 RUSC1 RUSC2 RWDD2A RWDD4 RXYLT1 RYBP RYR1 RYR2
S100A16 S1PR2 S1PR3 SAAL1 SACK1B SACK1H SAFB2 SALL4 SAMD1 SAMD14 SAMD15 SAMD3 SAMD9 SAMHD1 SANBR SAP30 SART3 SAT1 SAXO6 SBNO2 SBSN SCAF11 SCAMP5 SCAP SCAPER
SCARA3 SCARF1 SCCPDH SCG2 SCG3 SCG5 SCGN SCLT1 SCLY SCN1A SCN3A SCN3B SCN4B SCN8A SCN9A SCO1 SCOC SCP2 SCRG1 SCRN3 SCRT1 SCYL3 SDC2 SDCBP SDHAF2
SDK2 SDR42E1 SEC14L5 SEC24B SEC61G SEH1L SEL1L3 SEMA3B SEMA3C SEMA3D SEMA3G SEMA4D SEMA4F SEMA4G SEMA5A SEMA5B SEMA6A SEMA6D SENP3-EIF4A1 SENP6 SEPHS1 SEPSECS SEPT5-GP1BB SEPTIN11 SEPTIN3
SEPTIN5 SEPTIN9 SERAC1 SERF2 SERPINA3 SERPINB1 SERPINB6 SERPINE1 SERPINE2 SERPINI1 SERTAD1 SERTAD3 SERTAD4 SESN2 SETD1A SETD6 SETDB2 SETMAR SEZ6 SEZ6L SEZ6L2 SF3A1 SF3A3 SF3B6 SFMBT2
SFN SFRP2 SFT2D1 SFT2D3 SFXN3 SGCB SGCZ SGIP1 SGMS2 SGSM1 SGSM2 SGSM3 SGTA SGTB SH2B1 SH2B3 SH3BP2 SH3BP5 SH3D19 SH3GL2 SH3GL3 SH3GLB1 SH3RF3 SHANK1 SHANK3
SHC3 SHC4 SHE SHH SHISA9 SHLD3 SHMT2 SHOX2 SHQ1 SHROOM4 SHTN1 SIAE SIAH1 SIDT2 SIGLEC9 SIK1 SIK2 SIL1 SIM2 SIPA1L2 SIRAL1 SIRPA SIX5 SKIC8 SLC12A4
SLC12A5 SLC13A5 SLC15A4 SLC16A1 SLC16A12 SLC16A2 SLC16A3 SLC16A6 SLC16A9 SLC17A5 SLC17A7 SLC18B1 SLC1A3 SLC1A4 SLC20A2 SLC22A15 SLC22A17 SLC22A23 SLC22A5 SLC22A9 SLC23A2 SLC24A1 SLC24A3 SLC24A4 SLC25A1
SLC25A11 SLC25A13 SLC25A14 SLC25A15 SLC25A16 SLC25A18 SLC25A22 SLC25A23 SLC25A24 SLC25A27 SLC25A29 SLC25A32 SLC25A33 SLC25A37 SLC25A38 SLC25A4 SLC25A42 SLC25A43 SLC25A53 SLC26A2 SLC27A2 SLC27A3 SLC29A2 SLC2A10 SLC2A12
SLC2A4RG SLC2A8 SLC30A4 SLC30A5 SLC30A9 SLC31A2 SLC32A1 SLC33A1 SLC35A3 SLC35A5 SLC35B1 SLC35D1 SLC35D4 SLC35E2B SLC35F2 SLC35F3 SLC35F6 SLC37A2 SLC38A11 SLC38A4 SLC38A5 SLC38A9 SLC39A1 SLC39A11 SLC40A1
SLC41A2 SLC41A3 SLC44A5 SLC46A3 SLC49A4 SLC4A10 SLC4A1AP SLC4A4 SLC5A11 SLC5A6 SLC66A2 SLC6A13 SLC6A15 SLC6A17 SLC6A7 SLC71A2 SLC7A14 SLC7A2 SLC7A8 SLC8A2 SLC8A3 SLC9A2 SLC9A3 SLC9A6 SLC9A7
SLC9A8 SLC9B2 SLC9D1 SLCO1A2 SLCO1C1 SLCO4A1 SLCO4C1 SLF1 SLFN12 SLIT1 SLIT2 SLIT3 SLITRK3 SLITRK4 SLITRK5 SLITRK6 SLTM SLX4 SLX4IP SMAD9 SMARCA4 SMARCAL1 SMARCB1 SMARCC2 SMARCE1
SMC2 SMC3 SMC5 SMDT1 SMG6 SMIM10L2A SMIM10L3 SMIM14 SMIM26 SMIM30 SMIM48 SMOC2 SMPD3 SMS SMYD4 SMYD5 SNAI2 SNAP29 SNAP91 SNAPC1 SNF8 SNN SNPH SNRNP27 SNRNP48
SNRPC SNRPN SNTA1 SNTG1 SNU13 SNUPN SNURF SNW1 SNX10 SNX11 SNX12 SNX14 SNX19 SNX24 SNX3 SNX7 SOBP SOD1 SORBS1 SORBS2 SORCS1 SORD SORT1 SOS2 SOWAHA
SOWAHB SOX2 SOX21 SOX6 SOX7 SOX8 SP2 SP8 SPAG1 SPAG7 SPAG9 SPATA18 SPATA20 SPATA33 SPATS2 SPCS2 SPDL1 SPECC1 SPEF2 SPG11 SPG21 SPG7 SPHKAP SPICE1 SPIN1
SPIN2A SPMIP1 SPNS1 SPOCK1 SPOCK2 SPOCK3 SPOUT1 SPPL2A SPPL3 SPRED1 SPRY4 SPRYD7 SPSB1 SPTAN1 SPTB SPTBN2 SPTBN4 SPTSSB SQLE SQOR SRBD1 SRD5A3 SREBF1 SREBF2 SRGAP2B
SRGAP3 SRM SRP54 SRP68 SRP72 SRPX SRR SRRM1 SRRM4 SRSF12 SRSF3 SRSF8 SRXN1 SS18L1 SSB SSBP3 SSH3 SSTR1 SSTR2 ST18 ST3GAL5 ST6GAL1 ST6GAL2 ST6GALNAC2 ST6GALNAC3
ST6GALNAC5 ST6GALNAC6-1 ST8SIA2 ST8SIA3 ST8SIA6 STAB1 STAC2 STAG1 STAMBP STARD3 STARD8 STAT3 STAT4 STBD1 STC1 STEAP2 STEAP4 STK17A STK17B STK32B STK33 STK38L STMN4 STON1 STON1-GTF2A1L
STON2 STRADB STRIP2 STRN STRN4 STX16-NPEPL1 STX18 STX2 STX3 STX5 STX7 STXBP1 STXBP3 STXBP4 STXBP6 STYK1 STYX SUCLA2 SUCLG1 SUGP2 SULF1 SULF2 SUMO1 SUPT20H SUPT4H1
SUPV3L1 SUSD1 SUV39H2 SV2B SV2C SVEP1 SVIL SVOP SWAP70 SYCP2L SYF2 SYN1 SYN2 SYN3 SYNE1 SYNE3 SYNGR3 SYNJ2 SYNPO2 SYNPO2L SYNPR SYP SYT13 SYT14 SYT16
SYT2 SYT7 SYT9 SYTL2 SYTL5 TAB1 TAB3 TAC1 TACR1 TACR3 TADA1 TADA2B TAF10 TAF11 TAF13 TAF15 TAF1L TAF5L TAF9B TAFA1 TAFA2 TAGLN3 TAL1 TANGO6 TANK
TAPT1 TARBP1 TARS1 TARS3 TASP1 TAX1BP1 TBC1D10A TBC1D12 TBC1D14 TBC1D15 TBC1D16 TBC1D19 TBC1D23 TBC1D2B TBC1D30 TBC1D31 TBC1D32 TBC1D4 TBC1D8B TBC1D9 TBC1D9B TBCD TBCE TBCK TBK1
TBL2 TBL3 TBX4 TBXAS1 TC2N TCAIM TCEAL4 TCEAL5 TCEAL7 TCEAL8 TCEAL9 TCF12 TCF3 TCFL5 TCHP TCOF1 TCP1 TCP11L1 TCTA TCTN3 TDP1 TDP2 TDRD1 TDRD3 TDRKH
TECPR2 TECRL TEFM TEK TELO2 TENM1 TENM2 TENM3 TENT4B TERF1 TESPA1 TET1 TEX10 TEX30 TF TFAM TFAP2A TFAP2C TFCP2 TFDP2 TFE3 TFEB TFG TFPI2 TGFA
TGFB1I1 TGFB3 TGFBI TGIF2-RAB5IF TGM3 TGS1 THADA THAP10 THAP12 THAP2 THAP7 THAP9 THBD THBS2 THEMIS THG1L THNSL2 THOC1 THOC7 THRA THRB THSD4 THSD7A THUMPD2 THUMPD3
TIAM1 TICAM1 TICAM2 TIE1 TIFA TIGD7 TIMELESS TIMM10 TIMM10B TIMM8B TIMM9 TIMMDC1 TIMP3 TIPRL TKT TLCD3A TLCD4 TLCD4-RWDD3 TLCD5 TLE1 TLE4 TLL1 TLN1 TLN2 TLNRD1
TLR10 TLR2 TLR5 TM4SF18 TM6SF1 TM9SF1 TM9SF4 TMA16 TMBIM4 TMC6 TMCC3 TMCO6 TMED1 TMED7-TICAM2 TMED8 TMEFF1 TMEFF2 TMEM106C TMEM107 TMEM108 TMEM116 TMEM120A TMEM120B TMEM121B TMEM129
TMEM131 TMEM132B TMEM134 TMEM144 TMEM14C TMEM161B TMEM163 TMEM167A TMEM169 TMEM170B TMEM176A TMEM176B TMEM178A TMEM181 TMEM187 TMEM196 TMEM200A TMEM203 TMEM205 TMEM215 TMEM220 TMEM225B TMEM231 TMEM240 TMEM243
TMEM256-PLSCR3 TMEM259 TMEM263 TMEM265 TMEM267 TMEM271 TMEM35A TMEM38A TMEM38B TMEM41B TMEM47 TMEM50A TMEM54 TMEM63A TMEM63B TMEM65 TMEM67 TMEM74B TMEM87A TMEM87B TMEM88 TMEM8B TMEM9 TMEM97 TMOD1
TMOD2 TMSB10 TMT1A TMTC2 TMTC4 TMUB1 TMX2-CTNND1 TMX3 TMX4 TNC TNFAIP3 TNFRSF10A TNFRSF11B TNFRSF19 TNFRSF1B TNFRSF21 TNFSF18 TNFSF4 TNIK TNK2 TNKS2 TNNI3K TNPO3 TNR TNRC18
TNS1 TNS2 TOM1L1 TOMM5 TOMM6 TONSL TOP1 TOP2B TOPORS TOR1A TOX TOX2 TOX3 TOX4 TP53 TP53BP1 TP53BP2 TP53I3 TPM2 TPM4 TPP2 TPT1 TPTE TRA2A TRABD2A
TRAF3 TRAF4 TRAF6 TRAF7 TRAIP TRAK1 TRANK1 TRAPPC1 TRAPPC11 TRAPPC2 TRAPPC2B TRAPPC2L TRAPPC3 TRAPPC9 TRDMT1 TRHDE TRIB2 TRIL TRIM25 TRIM27 TRIM32 TRIM36 TRIM44 TRIM45 TRIM47
TRIM56 TRIM59-IFT80 TRIM63 TRIM66 TRIM8 TRIM9 TRIP6 TRMT1L TRMT2A TRMU TRNAU1AP TRNT1 TRPC4 TRPC4AP TRPC5 TRPM2 TRUB2 TSC2 TSC22D3 TSHZ2 TSKU TSLIG2 TSN TSNAX TSPAN1
TSPAN12 TSPAN13 TSPAN15 TSPAN17 TSPAN18 TSPAN2 TSPAN4 TSPAN5 TSPOAP1 TSPYL4 TSR2 TST TTBK1 TTC13 TTC21B TTC27 TTC28 TTC39A TTC39B TTC39C TTC7B TTC9 TTC9C TTF2 TTLL1
TTLL11 TTLL7 TTN TTPAL TTYH2 TUB TUBB TUBB2A TUBD1 TUBE1 TUBG2 TUBGCP2 TUBGCP3 TUBGCP5 TUBGCP6 TUG1 TVP23A TWNK TWSG1 TXLNB TXNDC15 TXNDC16 TXNDC9 TXNL1 TYMS
TYRO3 TYW1 TYW1B TYW5 UACA UAP1 UBA2 UBA3 UBAC1 UBALD1 UBE2B UBE2C UBE2D4 UBE2E2 UBE2F UBE2F-SCLY UBE2G2 UBE2L3 UBE2L6 UBE2Q2 UBE2QL1 UBE2V1 UBE2V2 UBE3A UBE3B
UBFD1 UBLCP1 UBP1 UBQLN4 UBR1 UBR2 UBTD2 UCK1 UFM1 UFSP2 UGP2 UHRF2 UIMC1 ULK1 UNC119B UNC13A UNC13B UNC13C UNC45B UNC5A UNC5C UNC5D UNC79 UNC80 UNC93B1
UNK UPF2 UPF3B UPP2 UQCC1 UQCR10 UQCR11 UQCRB UQCRC2 URB2 UROS USO1 USP10 USP11 USP15 USP2 USP24 USP27X USP28 USP3 USP38 USP4 USP40 USP42 USP44
USP45 USP48 USP49 USP5 USP54 USP6NL USP9Y UST UTP14A UTP14C UTP15 UTP20 UVRAG UXS1 VAMP1 VANGL2 VARS1 VASN VAT1L VAV2 VAV3 VCAM1 VCAN VDAC1 VDAC3
VEGFA VEGFC VGF VIPAS39 VIPR1 VKORC1 VLDLR VPS11 VPS13B VPS16 VPS26A VPS26B VPS28 VPS33B VPS35L VPS37B VPS37C VPS37D VPS45 VPS4A VPS50 VPS53 VPS72 VPS8 VSNL1
VSTM2A VSTM2L VSTM4 VWA5A VWA5B2 VWA7 VWA8 VWC2L VWDE VWF VXN WAPL WARS2 WASF3 WASHC4 WBP4 WDFY1 WDHD1 WDR11 WDR17 WDR19 WDR25 WDR27 WDR31 WDR35
WDR36 WDR37 WDR41 WDR43 WDR45 WDR49 WDR59 WDR6 WDR64 WDR7 WDR75 WDR76 WDR81 WDR89 WDSUB1 WDTC1 WIPF1 WLS WNK2 WNT10B WNT2 WNT5A WSB1 WSB2 WWP1
WWTR1 XAB2 XBP1 XIRP1 XK XKR4 XKR6 XPA XPC XPNPEP1 XPOT XPR1 XRCC4 XRCC6 XYLT1 YAF2 YBX1 YBX2 YEATS4 YIPF1 YIPF2 YKT6 YOD1 YPEL1 YPEL4
YPEL5 YTHDF2 YWHAH YWHAQ YWHAZ ZBED4 ZBED6 ZBED8L ZBTB1 ZBTB16 ZBTB22 ZBTB24 ZBTB26 ZBTB43 ZBTB49 ZBTB7C ZBTB9 ZC2HC1A ZC3H11A ZC3H11B ZC3H14 ZC3H15 ZC3H18 ZC3H6 ZC3H7B
ZC3H8 ZC3HC1 ZCCHC10 ZCCHC12 ZCCHC4 ZDHHC14 ZDHHC17 ZDHHC2 ZDHHC21 ZDHHC22 ZDHHC23 ZDHHC8 ZEB2 ZFAND2A ZFAND4 ZFAND6 ZFHX2 ZFP2 ZFP28 ZFP3 ZFP91-CNTF ZFPM1 ZFTA ZFY ZFYVE27
ZHX1-C8orf76 ZHX2 ZHX3 ZKSCAN2 ZMAT1 ZMAT2 ZMYND19 ZNF100 ZNF106 ZNF132 ZNF143 ZNF146 ZNF175 ZNF182 ZNF184 ZNF185 ZNF189 ZNF200 ZNF211 ZNF212 ZNF230 ZNF234 ZNF236 ZNF248 ZNF25
ZNF256 ZNF263 ZNF266 ZNF275 ZNF277 ZNF280C ZNF280D ZNF282 ZNF304 ZNF324B ZNF326 ZNF331 ZNF334 ZNF34 ZNF341 ZNF343 ZNF346 ZNF35 ZNF350 ZNF354A ZNF358 ZNF362 ZNF365 ZNF366 ZNF382
ZNF385B ZNF385D ZNF410 ZNF415 ZNF43 ZNF430 ZNF436 ZNF438 ZNF443 ZNF470 ZNF48 ZNF488 ZNF493 ZNF507 ZNF510 ZNF512 ZNF512B ZNF514 ZNF518B ZNF527 ZNF528 ZNF534 ZNF543 ZNF548 ZNF551
ZNF554 ZNF560 ZNF563 ZNF564 ZNF565 ZNF566 ZNF569 ZNF570 ZNF581 ZNF583 ZNF587 ZNF605 ZNF608 ZNF611 ZNF613 ZNF616 ZNF619 ZNF620 ZNF622 ZNF625 ZNF626 ZNF641 ZNF649 ZNF669 ZNF687
ZNF697 ZNF699 ZNF704 ZNF737 ZNF738 ZNF740 ZNF76 ZNF770 ZNF773 ZNF774 ZNF778 ZNF780A ZNF786 ZNF792 ZNF793 ZNF814 ZNF816-ZNF321P ZNF839 ZNF84 ZNF853 ZNF860 ZNF865 ZNF875 ZNF888 ZNHIT6
ZPR1 ZRANB2 ZSCAN20 ZSCAN22 ZSCAN29 ZSWIM8 ZW10 ZXDB ZYX ZZEF1 ZZZ3

Targets supported by HITS-CLIP, Luciferase Reporter Assay (1):
KIT

Targets supported by HITS-CLIP, Luciferase Reporter Assay, PAR-CLIP (7):
SOCS1, ZBTB4, BMPR2, MYCN, VPS4B, DPYSL2, NR4A2

Targets supported by HITS-CLIP, Luciferase Reporter Assay, PAR-CLIP, qCLASH (1):
- PTEN (phosphatase and tensin homolog)

Targets supported by HITS-CLIP, Luciferase Reporter Assay, PAR-CLIP, qPCR (3):
- ABCA1 (ATP binding cassette subfamily A member 1)
- MSMO1 (methylsterol monooxygenase 1)
- PSAP (prosaposin)

Targets supported by HITS-CLIP, PAR-CLIP (3329):
MAD2L1, KLHDC10, RAB40C, RSBN1, DDX10, SEMA4B, UBE2H, COQ5, THNSL1, CSNK1G3, CCT4, SKI, RPRD2, FBXO33, PON2, MRFAP1L1, COPS4, SH3KBP1, MTMR3, FAM193A, RRAGD, KMT2B, ELK4, DCUN1D3, LIMS1,
DENND4C, EPB41L5, MAP3K14, SLC39A10, ADSL, CERCAM, CHD2, MBD6, AGAP3, KRT222, MIEF1, SGK3, WEE1, HECW2, ARID4B, NISCH, FOXN2, ASPM, RORB, TIMP2, SIK3, SEPTIN2, MTCH1, TCF4, RAC1,
SHANK2, ARG2, CXXC4, NUP133, SYBU, RBM39, GFRA2, TBC1D24, COL5A2, SETD1B, PTPRD, CEP120, ZNF148, PLXNC1, IFT57, ARFGAP1, ZBTB2, OCRL, ADORA1, WWC3, CORO1C, TMEM62, SERPINB9, H2AX, CCSAP,
RUVBL1, LDHB, DNAJC14, PRELID3B, LOXL2, BTG1, MYPOP, POLR1A, TAOK3, ACBD3, TENT2, DHX38, EIF2B1, UBE2N, TULP4, KDM5C, COL3A1, UBE2K, SATB2, GUCY1B1, ATR, RHEBL1, RNGTT, MTDH, ZMYM4,
ATIC, EXTL2, SORL1, HIVEP1, DUSP8, PPP1R14C, ANO6, RBM17, RRP12, NUMA1, TTLL5, ITGA6, GTF2H3, ESRP2, ANKRD49, IRF2BP1, ZNF12, IGF1, STIL, RPS23, RRP15, ZNF142, CBLL1, TBC1D25, CCND3,
KIAA1191, PKNOX1, KRAS, DIXDC1, MAPK8, CAMKK2, ITGA2, PIP4K2A, EIF2AK3, TRMT10C, MID1, LRRC1, ZMIZ2, IBTK, SERINC5, SLC16A10, DIS3, COL5A1, MAPK7, ENAH, TATDN2, BRCA2, RNF145, SRSF10, API5,
YTHDC1, ASAP1, PICALM, INSIG2, NUP98, LNPK, TUT4, PPP2R5D, CNOT9, SLC12A2, ATP6V0A1, PALLD, ZNF253, ZHX1, USP22, ADAR, COPA, SCML1, RPS20, ADIPOR2, PTPRF, STK40, FAM168B, PXN, SERINC1,
EIF3L, CYB561, LNPEP, TANC1, ANLN, ZC3H4, SPEN, NACC1, ITGB8, MDM4, PSMB7, FAT3, ZMYND8, UBE2W, WDR62, SLC25A36, REV1, CREBBP, PLEC, ZNF671, CNKSR3, JPH1, NONO, SYNJ2BP, EIF1AX,
PDGFRA, LIN7C, WDR1, KMT2E, L3MBTL3, OTUD3, SSX2IP, SAR1A, PLPP1, OTUB1, PPM1E, RBM22, CCAR2, ALDH1A3, ZDHHC18, PAFAH1B3, RELCH, STIM2, CREB5, OBI1, KCNQ5, CAPRIN2, ABCB7, GINM1, SCAMP1,
DHX9, CYLD, ABL1, MRPL44, C5orf24, TRPC1, TYW3, PDZD8, POLR2K, ATP11A, KCMF1, ERV3-1, ZFP92, MEAF6, TTC19, DNAJC21, H4C15, G2E3, POMT2, RNF217, NFATC2IP, DYNC1LI1, CEP104, FZD6, TOP2A,
JARID2, TM9SF3, MMUT, ZBED3, NDUFV1, ZNRF2, ZDBF2, IPCEF1, ARHGAP44, FADD, NUMB, PPP1R10, KAT6A, ZBTB44, MFAP1, FGF2, MACF1, KBTBD2, MGAT4A, DPY19L1, ATL3, ZNF480, USP33, SRPK1, ZNF3,
TTK, PRPF19, TFAP4, SAMD4B, CPSF6, MOB4, VAPB, VASH1, SARAF, MAPK1, SPOP, TJAP1, HSPA4, QRSL1, FBXO32, RIC1, MAP3K5, CCDC117, COX6C, LAMP2, PPM1K, HTT, KLF7, SETD7, ETNK1,
RGL1, SKIL, UBE2R2, RRAGC, PSMB1, BCORL1, PTPN11, RYR3, BFAR, ANTXR1, SNTB2, TRAP1, PDSS2, VKORC1L1, USP25, LIF, AGO3, WDR45B, DIAPH1, TMEM245, SLC39A14, GOLGB1, ZNF678, LARP4, INO80D,
SLC43A2, ZDHHC5, SNTB1, INF2, SESN1, KLF3, ADD3, RNASEK, NDUFA8, COL19A1, PSMB2, HSP90B1, MAGT1, RALGAPB, CLOCK, ZBTB11, C2CD2, TMTC1, GTF3C4, LARS1, STAT1, CAPN2, ERC1, WDR5, ENSG00000254692,
PDHA1, CREG1, CPNE2, BBC3, CDCA3, SBDS, TBR1, RAB5A, RFX1, MCM4, PEX19, SH2D4A, GHITM, EYA3, TRERF1, THRAP3, POSTN, UBR7, LDLR, FAM120B, RAP1B, CTNNB1, PRICKLE1, ADIPOR1, GLRA3,
SMAP1, MATN3, WWC2, NUP62, TTL, LAMC1, DTX3L, NIPA1, MPZL1, STRBP, FRY, ERGIC2, KLF11, PDXK, CNPY3, CENPW, PURA, KNL1, LRIF1, POLR3G, HSD17B12, DCAF5, WASF1, MARS2, TIPARP,
C6orf136, NBR1, NIT1, HDHD2, SEMA6B, BRCA1, PPP1R3B, EMSY, SOAT1, CTDSP2, SUSD6, RBM12, HIRA, CREB3L2, PIAS2, DDX50, DGCR2, APAF1, RPRD1A, EIF3E, PPP2R5E, CCDC71L, VPS29, HBP1, VTI1B,
TSPAN9, EIF2AK1, NAA10, AP3S2, S100A10, MON1A, DDX39B, TTYH3, SF3B3, USP31, RANBP9, PNP, SLC37A1, PDPR, GOLPH3, SALL3, ARF4, PTDSS1, CCNT1, SIKE1, RTN4RL1, SYPL1, SLC8A1, FNBP4, PTPN12,
FUCA2, G3BP2, MIER1, RAB23, RMI1, LIX1L, EME1, QRICH1, UNC50, LPAR1, CDH1, TACC2, RANBP6, AUP1, DPH3, ATXN7L3, PRR14L, C6orf62, MASTL, PBXIP1, CNBP, UTRN, SUV39H1, PABPC4L, RAB11FIP4,
EIF3F, AGO1, RPS15A, ZNF195, PPP4R1, BUB3, AMOTL1, NDUFA10, FOXP2, MSH4, KBTBD8, PIKFYVE, SHOC2, INPPL1, ATG12, EXOC5, BTG2, PITX1, CCDC126, LENG8, ITGAV, ST3GAL1, FBXO7, TRIQK, R3HDM2,
PAICS, LRRTM4, DDX60L, ACAP2, YLPM1, VPS37A, RNPS1, ONECUT2, ACACA, NOL9, PDCD10, SSH2, ZMPSTE24, CS, CDC5L, SLC24A2, NKAPD1, CHIC1, THSD1, UBE2D1, RAB4A, PTPMT1, SEC61B, MXD1, ZNF681,
ARL5B, GNAI3, CUL5, TUBGCP4, ZBTB7B, NOP2, FEN1, ANKRD50, ATG2B, HSPD1, DNAJA4, POLR2B, VPS54, GALNT7, HMBOX1, FNIP1, RBM12B, MARCKSL1, SYNCRIP, TRIM24, NFIC, CCP110, VARS2, CDC123, SEPHS2,
RTL5, RFC1, GARS1, JPT2, TRPM4, HSPBAP1, STC2, SEC31A, NDUFB2, ZBTB7A, ODF2, PNISR, ESR1, SLC9A1, ZFHX3, TBCC, ZNF585B, USP34, RO60, EOGT, ARHGAP35, FANCF, RGMB, LAPTM4A, PEX13,
DGKE, PFKFB3, PGRMC2, S100A6, PROSER1, FRMD6, MANBAL, SREK1, TBCEL, ELAVL1, PEA15, SERP1, HIC2, DDX23, SPIDR, CDK14, MRPL35, ANKAR, ADGRE5, SDE2, NCAPG2, AGK, CCT5, FBXO10, RBBP6,
WDFY3, DLD, LRP5, VIRMA, LDHA, EIF5A2, SSRP1, PIP4P2, BCAT1, BMI1, AIMP1, KIF20B, CDK12, ING2, AFF1, PPTC7, VASH2, TMEM164, FNBP1L, NSD2, RAB10, POC1B-GALNT4, HPCAL1, RAB34, PTPRG,
MEF2D, TBPL1, CPSF7, TRPM7, OAS2, USP30, SEC23A, ARL2, ACSL1, TIMM17A, ZNF281, SNRNP200, EXOC2, DSN1, SLC68A1, NEK2, ATE1, TOR1B, PSMA4, TFB1M, TRAM1, MFHAS1, ISG20L2, MAP3K20, ZFYVE26,
ATF1, PPP4R2, ATG14, PREX1, RAB12, KLHL9, PRPF39, DNMT3A, SMARCA1, EPHA7, GXYLT1, QNG1, SCN2A, CACTIN, RPS28, ZFP36L1, ELOA, TMED5, CISD1, AHNAK, PPM1G, ZNF830, ING3, TMEM131L, PXK,
NUP93, CRYBG1, TRIM37, ATP5MC3, CDYL, NF1, LLGL2, SMAD1, MAML3, MARCHF6, ANGEL1, AP3M1, SP3, GBF1, LCOR, ST7, TGIF2, DDI2, NOL8, CD44, AKAP10, XKR8, SIAH2, DDR1, LRRC8D,
MCM7, SPRED2, ZNF207, SLC20A1, AAK1, SDAD1, PELO, NPAT, FAM120A, EIF3K, ADRB2, TOMM20, SOX11, ZNF652, ZXDA, TIGAR, BCL10, PTPRJ, MEX3B, SCAI, RAB5C, SPTLC1, ALG8, KIDINS220, ZNF813,
TGFBR2, CXCL8, PIAS1, CXXC5, MCPH1, PDPK1, SLCO3A1, CNOT12, KIF3A, NCOA2, EPHX1, SCRN1, GTPBP10, KANSL1L, WBP2, CNIH1, SLC17A6, CNOT4, LDLRAD3, SLC35B2, UMPS, NFYB, PUS7, ERCC6, CDCA7,
KDM3B, FBXO5, TRIM33, KIF1B, LMBR1, B3GALT5, CEP295, SEC14L1, FOXK1, GNB1, DCUN1D4, KCTD3, CASZ1, RAB29, AJAP1, PTTG1IP, TM9SF2, KBTBD6, SEC23B, BAMBI, BHLHE41, SMIM15, ICMT, CASC3, METTL16,
ARAF, GAB1, NRDC, SIN3A, KDM5A, PSME3, DNA2, KNTC1, SPRYD3, MPHOSPH8, MRPL47, WBP11, TBCB, BTF3L4, EPG5, BICDL1, ERAP1, AHDC1, FBXL4, SSR3, RNF114, ERLIN2, SEC24C, UBXN7, RRM2B,
THOC2, BLTP3A, SLC39A6, ARID5B, LACTB, PMEPA1, PTGES3, LARP1, ZNF618, SYNGAP1, SNX25, CDK6, LIPA, NEDD1, UHMK1, PDCD6IP, TMEM9B, ADH5, PPP1R12A, ARID1A, ZBTB10, POMP, EXOSC10, FKBP4, QKI,
ST6GALNAC6, OXR1, TCERG1, GNL3L, CHST3, LSM11, CBLN2, PPP6R1, USP53, AP2M1, CCDC141, MICOS10, SAP18, NCAM1, RGP1, MSL2, UBN1, BBX, RRM1, GTPBP1, ANGPT1, CCNE1, C6orf47, H1-10, IARS1,
DNAJC13, MTREX, MBNL2, ZNF597, KDM6B, JUND, DIDO1, NIPA2, MAPKAP1, CTR9, PAQR6, DNAJC16, NUAK1, PSMD6, HJURP, ANKRD44, GATAD2B, AGL, ACTN1, GTF2I, DNAJC1, DARS1, PFDN4, UCK2, ADAM10,
KIF2A, JADE1, TGDS, LGALS8, PSMD14, PCGF3, CDC27, ADGRL2, WRN, LRIG1, FYRD1, TSHZ1, SRSF2, FTSJ3, FLRT2, CDC20, ZIC2, CD47, COMMD9, ZNF141, ZBTB39, CDC42, GNL2, WNT2B, CPEB4,
SMARCA2, CHD4, NACC2, FNDC3A, CERS2, ALKBH1, STT3A, TAOK2, GLIS2, CNNM2, LRRC41, ZNF287, IL6R, TWF1, PCDHGB6, CNOT1, USPL1, RAD23B, GPRC5A, MCOLN3, CAMK2N1, CBR4, KARS1, ZNF532, ZNF70,
PGPEP1, CALM1, CTDSPL2, DUSP19, SYT11, BDKRB2, CDS1, SKIC2, KDM5B, ZBTB5, DNAJC11, VPS36, SNAP23, MCFD2, SMU1, HDAC4, BLTP1, RPL5, RBM18, GPBP1, SYNJ1, RC3H1, CAMTA2, TOMM34, CARMIL1,
GAS2L1, PSME4, FKBP15, FHL3, GID8, ZMYM2, PHACTR4, ELOVL7, MAP4, HNRNPC, AKT3, WASF2, MYBL1, TCEA1, PPP1CC, DBN1, FBXO45, ITM2C, TAF3, PPME1, PIK3R3, CMIP, BRD2, DNM2, M6PR,
GGA1, NRDE2, MACIR, SPAST, CDC42SE1, MTA3, HNRNPH1, DPP9, CEP97, OTUD7B, IL6ST, LIFR, PPP1R9A, TMEM170A, MTMR9, TPCN1, ZER1, NECAP1, PSMG2, CPD, TYK2, RRAGA, FAIM2, ZBTB25, USP32,
VPS39, SLC30A1, MRPS18B, NRAS, FEM1A, SNX18, ATP6V1A, SUGT1, MFF, FOXN3, BICRAL, ZBTB46, ADAM22, MARCHF5, TET2, DHX15, RRN3, PPIL1, GNAI2, SNX13, BIVM, TBX3, IRF6, CLTC, NCOA6
